Set: postsynaptic membrane
Species: Homo sapiens
Database: Harmonizome dataset COMPARTMENTS Curated Protein Localization Evidence Scores
Description: A specialized area of membrane facing the presynaptic membrane on the tip of the nerve ending and separated from it by a minute cleft (the synaptic cleft). Neurotransmitters across the synaptic cleft and transmit the signal to the postsynaptic membrane. (Gene Ontology, GO_0045211)
Set type: cellular component
Association: protein-cellular component associations by integrating evidence from manual literature curation
Measurement: association by literature curation

Genes (193):
GABRR2 CHRM5 CHRM4 CHRM3 CHRM2 CHRM1 GABRA2 DLG4 GABRG3 GABRA3 CHRFAM7A GRIA3 SYNE1 GABBR2 GABRB1 GABRB3 GLRA2 GABRQ GABRP GABRE GABRD GABRG1 GRIK1 GLRA3 GRIN2D
GRIN2C GRIN2B ZC4H2 CHRNB1 CHRNB3 CHRNB2 CHRNB4 PCDH8 RAPSN GRIK2 GRIK3 GRIK4 GRIK5 GLRA1 GABRA1 GABRA6 GABRA4 GABRA5 UTRN GRIN2A CHRNG CHRNE GABRB2 DNM2 CHRNA7
CHRNA3 CHRNA2 CHRNA1 CHRNA5 CHRND GLRB HTR3A GABRR1 SHC4 NLGN2 CHRNA6 GRIA4 MUSK F2R TRPV1 GRM7 IL1RAPL1 SRGAP2 SRGAP3 STRN ATAD1 CNIH3 GRIN1 CNIH2 TENM2
MAGEE1 DNAJA3 SEMA4C MPDZ CLSTN1 GRID2 GRID1 GLRA4 NEURL1 ARC PDLIM5 DISC1 GPHN PICALM PRR7 LZTS1 CDK5 PJA2 KCNJ4 CACNG5 NETO1 LRRTM2 PSD3 HOMER1 LRRTM3
HOMER3 HOMER2 ARHGAP32 NSMF LRRTM1 CBLN1 ARF1 ACHE LRFN1 LRFN2 LRFN3 GRIA2 GRIA1 TANC1 P2RY1 LRRTM4 SRCIN1 GRID2IP CHRNA4 CHRNA9 FBXO45 SHANK1 GRIN3A SHANK2 LIN7A
LIN7C LIN7B SYNPO GABRR3 SHANK3 NECTIN3 EPHA4 FAIM2 SIPA1L1 KLHL17 KCTD12 KCTD16 NLGN4Y NLGN4X NLGN1 LRRC4 LRRC7 RUSC1 ABI1 GABBR1 ANKS1B GRIN3B CAMK2N1 DTNBP1 CACNG8
SSPN CPEB1 NCS1 KCTD8 ANK2 ANK3 GOPC CHRNA10 MINK1 GRIP1 GABRG2 DLGAP2 RGS14 DAG1 DLGAP1 DMD TAMALIN LRRC4C CABP1 PICK1 DLG2 DLG1 DLGAP3 SYNDIG1 KCNB1
HTR3B SEMA4F CLSTN3 GRM3 IQSEC3 ARRB1 ARRB2 CLSTN2 OPRD1 ADORA1 CNKSR2 CADPS2 SNTA1 P2RX1 NTRK2 PTEN EPHA7 ANK1
